Organism: Homo sapiens
Source: Probes & Drugs

Targets (29):
- HTR3A (5-hydroxytryptamine receptor 3A): biochemical pActivity 6.0
- ADRA1B (adrenoceptor alpha 1B): biochemical pActivity 6.01; cellular pActivity 6.38
- HTR1D (5-hydroxytryptamine receptor 1D): agonist; biochemical pActivity 7.15
- DRD1 (dopamine receptor D1): biochemical pActivity 6.57
- HTR1B (5-hydroxytryptamine receptor 1B): biochemical pActivity 6.0
- HTR2A (5-hydroxytryptamine receptor 2A): inhibitor; biochemical pActivity 7.19; cellular pActivity 7.4
- ADRA2A (adrenoceptor alpha 2A): biochemical pActivity 5.81; cellular pActivity 5.8
- HTR1F (5-hydroxytryptamine receptor 1F): biochemical pActivity 6.0
- HTR5A (5-hydroxytryptamine receptor 5A): biochemical pActivity 6.0
- CHRNA3 (cholinergic receptor nicotinic alpha 3 subunit): cellular pActivity 5.45
- ADRA2C (adrenoceptor alpha 2C): biochemical pActivity 6.59; cellular pActivity 5.2
- ADRA1A (adrenoceptor alpha 1A): biochemical pActivity 5.76; cellular pActivity 6.4
- HTR7 (5-hydroxytryptamine receptor 7): biochemical pActivity 6.0
- SIGMAR1 (sigma receptor chaperone 1): inhibitor; biochemical pActivity 5.28
- HTR2B (5-hydroxytryptamine receptor 2B): biochemical pActivity 7.18; cellular pActivity 6.39
- HTR5BP (5-hydroxytryptamine receptor 5B, pseudogene): biochemical pActivity 6.0
- HTR2C (5-hydroxytryptamine receptor 2C): biochemical pActivity 7.48; cellular pActivity 6.42
- HRH1 (histamine receptor H1): cellular pActivity 6.44
- HTR4 (5-hydroxytryptamine receptor 4): biochemical pActivity 6.0
- CHRNB4 (cholinergic receptor nicotinic beta 4 subunit): cellular pActivity 5.45
- SLC6A4 (solute carrier family 6 member 4): biochemical pActivity 5.48
- HTR1E (5-hydroxytryptamine receptor 1E): biochemical pActivity 6.34
- ADRA2B (adrenoceptor alpha 2B): biochemical pActivity 6.59; cellular pActivity 5.97
- MAOA (monoamine oxidase A): cellular pActivity 5.93
- NISCH (nischarin): biochemical pActivity 6.19
- HTR3B (5-hydroxytryptamine receptor 3B): biochemical pActivity 6.0
- HTR1A (5-hydroxytryptamine receptor 1A): biochemical pActivity 6.39; cellular pActivity 6.88
- ADRA1D (adrenoceptor alpha 1D): cellular pActivity 5.66
- HTR6 (5-hydroxytryptamine receptor 6): agonist, inhibitor; biochemical pActivity 7.2; cellular pActivity 6.08

Compound: dimethyltryptamine
